# ROSE BENGAL

Organism: Homo sapiens
Source: Probes & Drugs

Targets (19):
- ALDH1A1 (aldehyde dehydrogenase 1 family member A1): biochemical pActivity 4.5
- ALOX12 (arachidonate 12-lipoxygenase, 12S type): biochemical pActivity 4.85
- BLM (BLM RecQ like helicase): biochemical pActivity 4.9
- FFP: biochemical pActivity 4.9
- FTL (ferritin light chain): biochemical pActivity 4.55
- HPGD (15-hydroxyprostaglandin dehydrogenase): biochemical pActivity 4.5
- IMPA1 (inositol monophosphatase 1): biochemical pActivity 4.82
- KCNJ4 (potassium inwardly rectifying channel subfamily J member 4): antagonist
- KMT2A (lysine methyltransferase 2A): biochemical pActivity 6.05
- LMNA (lamin A/C): biochemical pActivity 6.4
- MAPT (microtubule associated protein tau): biochemical pActivity 5.65
- MEN1 (menin 1): biochemical pActivity 6.05
- PARG (poly(ADP-ribose) glycohydrolase): biochemical pActivity 4.53
- RECQL (RecQ like helicase): biochemical pActivity 4.55
- RORC (RAR related orphan receptor C): biochemical pActivity 4.92
- SECA1: biochemical pActivity 6.0; cellular pActivity 6.3
- SECA2: biochemical pActivity 5.7
- SLC18A3 (solute carrier family 18 member A3): biochemical pActivity 5.01
- THRB (thyroid hormone receptor beta): biochemical pActivity 5.35
